negative regulation of T-helper cell differentiation
Rattus norvegicus, Gene Ontology annotations

Any process that stops, prevents, or reduces the frequency, rate or extent of T-helper cell differentiation.

Identifier: GO:0045623
Synonyms: down regulation of T-helper cell differentiation; down-regulation of T-helper cell differentiation; downregulation of T-helper cell differentiation
Parent terms: is a negative regulation of CD4-positive, alpha-beta T cell differentiation; is a regulation of T-helper cell differentiation; is a negative regulation of immune response
Regulates: negatively regulates T-helper cell differentiation
Child terms with annotated genes: negative regulation of T-helper 1 cell differentiation (4); negative regulation of T-helper 2 cell differentiation (5); negative regulation of T-helper 17 cell differentiation (17)
Aspect: biological process
Evidence codes: ISO sequence orthology

Genes annotated directly (1):
- Rc3h1 (ring finger and CCCH-type domains 1): acts upstream of or within, ISO

Further genes annotated to more specific terms (22):
Rc3h2, Lgals1, Foxp3, Stat5a, Il4, Jak3, Bcl6, Pf4, Tnfsf18, Cd69, Tbx21, Zc3h12a, Loxl3, Hlx, Zbtb7b, Socs5, Il2, Smad7, Il4r, Tnfsf4, Anxa1, Ascl2
